HMDB Metabolites of Enzymes
Organism: Homo sapiens
Source: Harmonizome
Biomolecular interactions between metabolites and proteins, such as processing enzymes, curated from literature

(6Z,9Z,12Z,15Z,18Z)-3-Oxotetracosapenta-6,9,12,15,18-enoyl-CoA: ACAA1, HADHA
  An organic molecule that has formula C45H70N7O18P3S. (Chemical Entities of Biological Interest Ontology, CHEBI_80483)
Protoporphyrin IX: CPOX, FECH, FTL, PPOX
20a,22b-Dihydroxycholesterol: CYP11A1
Guanfacine: ADRA2A, CYP2C19, CYP2C9, CYP3A4
Fexofenadine: CYP3A4, HRH1
  A piperidine-based anti-histamine compound. (Chemical Entities of Biological Interest Ontology, CHEBI_5050)
Bacitracin: A2M, IDE
  A mixture of at least nine closely related homodetic cyclic peptides produced by Bacillus subtilis and B. licheniformis, which is particularly active against Gram-positive bacteria. (Chemical Entities of Biological Interest Ontology, CHEBI_28669)
2-hydroxy-dATP: NUDT1
  A purine 2'-deoxyribonucleoside 5'-triphosphate in which the 2'-deoxyribonucleoside moiety is 2'-deoxy-2-hydroxyadenosine. (Chemical Entities of Biological Interest Ontology, CHEBI_63208)
Dicyclomine: CHRM1, CHRM2, CYP1A1
  The ester resulting from the formal condensation of 1-cyclohexylcyclohexanecarboxylic acid with 2-(diethylamino)ethanol. An anticholinergic, it is used as the hydrochloride to treat or prevent spasm in the muscles of the gastrointestinal tract, particularly that associated with irritable bowel syndrome. (Chemical Entities of Biological Interest Ontology, CHEBI_4514)
Doxylamine: CHRM1, HRH1
  A tertiary amine that has formula C17H22N2O. (Chemical Entities of Biological Interest Ontology, CHEBI_51380)
D-Ribose: RBKS
  A ribose in which the chiral carbon atom furthest away from the aldehyde group (C4') has the same configuration as in D-glyceraldehyde. (Chemical Entities of Biological Interest Ontology, CHEBI_16988)
CL(20:1(11Z)/18:2(9Z,12Z)/18:1(9Z)/18:1(11Z)): APOH, CRLS1, LCLAT1
Diethylpropion: SLC6A2, SLC6A3
  An aromatic ketone that is propiophenone in which one of the hydrogens alpha- to the carbonyl is substituted by a diethylamino group. A central stimulant and indirect-acting sympathomimetic, it is an appetite depressant and is used as the hydrochloride as an anoretic in the short term management of obesity. (Chemical Entities of Biological Interest Ontology, CHEBI_4530)
Clopidogrel: CYP2B6, CYP3A4, CYP3A5, P2RY12, SELP
  A thienopyridine that has formula C16H16ClNO2S. (Chemical Entities of Biological Interest Ontology, CHEBI_37941)
Entacapone: COMT, MAOB, UGT1A9
Vilazodone: CYP2C18, CYP2D6, CYP3A4, HTR1A, SLC6A4
Jaceidin 4'-glucuronide: UGT1A1, UGT1A4, UGT1A6, UGT1A9, UGT2B4, UGT2B7
Oxandrolone: AR
  An oxa-steroid that has formula C19H30O3. (Chemical Entities of Biological Interest Ontology, CHEBI_7820)
Benzthiazide: CA1, CA12, CA2, CA4, CA9, SLC12A3
Donepezil: ACHE, BCHE, CYP2D6, CYP3A4, HTR2A
  Donepezil is a centrally acting reversible acetyl cholinesterase inhibitor. Its main therapeutic use is in the treatment of Alzheimer's disease where it is used to increase cortical acetylcholine. (Chemical Entities of Biological Interest Ontology, CHEBI_53289)
PG(18:3(6Z,9Z,12Z)/18:3(6Z,9Z,12Z)): LPGAT1
Malonic acid: ABAT, SRC
  An alpha,omega-dicarboxylic acid in which the two carboxy groups are separated by a single methylene group. (Chemical Entities of Biological Interest Ontology, CHEBI_30794)
CDP-DG(18:1(11Z)/22:3(10Z,13Z,16Z)): CDIPT, CDS1, CDS2, PGS1
Proparacaine: SCN10A
Vitamin K2: NQO1, VKORC1
CL(22:6(4Z,7Z,10Z,13Z,16Z,19Z)/20:4(8Z,11Z,14Z,17Z)/18:3(9Z,12Z,15Z)/18:2(9Z,12Z)): APOH, CRLS1, LCLAT1
LysoPE(0:0/18:4(6Z,9Z,12Z,15Z)): ENPP2
(E)-3-(2,3-Dihydroxyphenyl)-2-propenoic acid: BST1, CD38
Salbutamol: ADRB2, CXCL8
MG(18:0e/0:0/0:0): MGLL
Chloroacetic acid: ALDH1B1, ALDH2, ALDH3A2
  A chlorocarboxylic acid that is acetic acid carrying a 2-chloro substituent. (Chemical Entities of Biological Interest Ontology, CHEBI_27869)
